Gene list: alachlor
Species: Homo sapiens
Database: Harmonizome dataset CTD Gene-Chemical Interactions
Description: An aromatic amide that is N-(2,6-diethylphenyl)acetamide substituted by a methoxymethyl group at at the nitrogen atom while one of the hydrogens of the methyl group has been replaced by a chlorine atom. (Chemical Entities of Biological Interest Ontology, CHEBI_2533)
Link: http://ctdbase.org/detail.go?type=chem&acc=C000188
Set type: chemical
Association: gene-chemical associations by manual literature curation
Measurement: association by literature curation

Genes (29):
PGR TNF NOS2 RELA CYP3A4 ESR1 AR BCL2 NR1I2 PTK2B MYC TSHB MMP2 NFKBIA CCND1 NFKBIB GCLM GCLC ABCB1 CYP1A1 ACHE HBB CYP2B6 GSK3B NFE2L2
NFKB1 IFNB1 AKT1 CYP1A2
